Organism: Canis lupus familiaris
Source: Gene Ontology annotations
Aspect: biological process
Evidence codes: IEA electronic annotation

Genes annotated directly: involved in, IEA (5):
PTPRJ, APOE, NHERF1, HGS, SNCA

Further genes annotated to more specific terms (1):
- MYOCD (myocardin)

GO term: negative regulation of platelet-derived growth factor receptor signaling pathway
Any process that stops, prevents, or reduces the frequency, rate or extent of the platelet-derived growth factor receptor signaling pathway.
Identifier: GO:0010642
Synonyms: negative regulation of platelet-derived growth factor receptor signalling pathway
Parent terms: is a negative regulation of signal transduction; is a regulation of platelet-derived growth factor receptor signaling pathway
Regulates: negatively regulates platelet-derived growth factor receptor signaling pathway
Child terms with annotated genes: negative regulation of platelet-derived growth factor receptor-beta signaling pathway (1)
